Organism: Homo sapiens
Source: miEAA, HMDD precursor

microRNAs (1):
- hsa-mir-155

microRNA set: Gaucher Disease
